# fasciculation of sensory neuron axon

Organism: Canis lupus familiaris
Source: Gene Ontology annotations
Aspect: biological process
Evidence codes: IEA electronic annotation

The collection of sensory neuron axons into a bundle of rods, known as a fascicle.

Genes annotated directly (1):
- EPHA4 (EPH receptor A4): involved in, IEA

Identifier: GO:0097155
Parent terms: is a axonal fasciculation
